Organism: Homo sapiens
Source: ChEA3 tissue library, circulatory
Content: genes co-expressed with the factor in samples of this tissue

Co-expressed genes (300):
ZNF43, SOS2, ZNF708, ARID2, ZNF33A, BAZ2B, ZNF431, ABCA5, ZFP14, RFX3, LRIG2, INO80D, BRWD3, ZNF8, ATAD2B, CASD1, ZNF791, MTO1, ZNF506, ZNF546, MBTD1, ZBTB10, PTBP2, ZNF678, ZNF652,
AP4S1, NHLRC2, ZNF91, EPB41L4A, LCOR, EPM2AIP1, ZNF638, NRDE2, KANSL1L, QKI, ARIH1, ZNF793, ZNF283, SMAD4, ATRX, AGO3, PLEKHA1, ZNF253, ZNF347, ARL5A, ZNF224, TNRC6B, PAPOLG, ODF2L, QTMAN,
ZNF445, PHIP, ZNF33B, ZNF644, FAM221A, PROX1, ZNF518A, ZMYM2, ZC3H6, ELF2, ZNF483, ZNF280D, HAPSTR1, ABRAXAS1, ZNF587, ZNF292, RPS6KA5, CENPC, ZNF24, EYS, ZBTB44, PARGP1, DBT, TRIM33, ZNF680,
ZNF430, ZNF451, LCORL, MED28, ZNF383, NPAT, GALR1, ZNF555, DYRK1A, ZNF529, ICE2, EFCAB13, KALRN, PDS5B, SFT2D2, CTD-2554C21.2, C4orf36, BRD10, USP49, POU2F1, PPM1L, DPP8, CCSER2, STARD9, ZNF808,
OPHN1, CTDSPL2, PCM1, SMAD2, ZNF141, ATF7IP, UBN2, CFLAR, N4BP2L2, SPATA6L, USF3, ITSN2, C12orf76, GPATCH2L, RP11-453N18.1, ZNF440, SLC35A3, ZNF675, IYD, ZNF37A, SREK1, ZNF562, SENP6, N4BP2, RBM12B,
ZNF264, THUMPD1, PTPN4, SGK3, PCDHA4, RP11-33B1.1, ZNF107, PGBD2, ZNF765, RC3H1, VCPIP1, SHPRH, SMIM8, CCDC30, ZNF493, GLB1L3, SCAI, MGAT4C, SCAF11, ZNF486, HMBOX1, MRPL42, HYCC2, ZNF776, CDKL5,
POC1B, RASEF, POLK, DENND6A, DCAF16, ZBTB20, ASH1L, ZNF100, NCOR1, CRLF3, FAM227A, CCDC144BP, CYB5R5, CNTLN, CREB1, MTRFR, TRAPPC3L, FAM135A, DISC1, ZFYVE16, SUGT1, CCDC125, ZNF566, KRABD5, BPTF,
ZNF480, XRN1, BRWD1, CFAP54, CLASP2, TRMT9B, NFIB, CNKSR3, ANGEL2, MCPH1, ZNF606, RPP14, FGF13, TASOR, ZNF891, FBXL20, RSBN1, ZNF780A, TRIM13, ACSBG1, ZNF471, ASB3, ZNF554, DNAJB14, MUC20,
LCLAT1, RNPC3, DPH6, AL023806.1, KPNA5, TDRD3, PDE6A, RP11-455G16.1, KLHL24, CBR4, FAM241A, MBD5, MED13, FCHO2, TAOK1, ALG10B, CASP8AP2, RABGAP1L, RPAP2, SEMA6A, RP11-646I6.3, ZNF714, ZNF345, ZNF780B, ZNF774,
CCNT2, ZFP82, BLOC1S6, CHD9, ZNF670-ZNF695, TPRXL, ZDHHC15, SLC27A5, HIPK3, KIAA0825, PLEKHA5, PIAS1, PPIP5K2, RAB3IP, NOPCHAP1, TTC7B, TCF4, TRDMT1, STK33, CCDC122, DMAC2L, ZNF667, HLA-DQA1, ZNF568, NFIA,
KLRD1, NDUFS1, ZC3H11A, ZNF611, FBXL4, OLA1P3, PIAS2, C4BPB, UBR3, AKAP9, MAGI2, DGKH, CCP110, ZNF660, NFAT5, LYRM7, DENND4A, CARF, ZNF626, ARL5B, ZNF850, CACUL1, POU5F2, TET1, TUT4,
FOXN3, CATSPER2, CUL5, CCDC66, CTD-2245F17.3, RICTOR, KCNV1, MIPOL1, TMC2, CLK4, SPTLC3, DRC8, ZNF800, CPLANE1, LRRTM2, JMJD1C, HACE1, RBM26, UTY, ORC4, SNX29P2, STRN, PANK3, ZNF83, AK9

Transcription factor: ZNF254 (zinc finger protein 254)
